ZNF528
Homo sapiens, miEAA, miRTarBase mature

microRNAs (8):
- hsa-miR-3675-3p
- hsa-miR-3926
- hsa-miR-4684-5p
- hsa-miR-548c-3p
- hsa-miR-548s
- hsa-miR-663b
- hsa-miR-6771-3p
- hsa-miR-7108-5p
